Set: Heart (part 3 of 5)
Species: Homo sapiens
Database: Enrichr library Jensen TISSUES
Set type: genes or proteins expressed in a tissue or cell type
Resource: http://tissues.jensenlab.org/

Genes, continued:
ZSCAN2, CKMT1B, NT5C, CEBPE, SNAPC1, VIPAS39, GPR34, PDE4DIP, KAT7, DKK3, DHX30, MIER3, SWI5, TVP23C, C1orf198, EGR2, POU2F2, CDK11A, GOSR2, PTER, RTF2, MGAT4A, CYC1, RFFL, AGTR1,
C1orf56, POT1, LYSET, TFF1, SNAP91, IFT52, CA5B, NME4, CYP4V2, TNFRSF10D, SLC30A9, UTP15, SPEG, CCT5, CFAP126, SPATA19, TIGD1L2, GP1BA, OR8K1, SOX15, SRM, GHDC, PCTP, PANK1, CHLSN,
PTP4A2, VPS18, PSMC1, AP1M1, CDK13, TRAK2, APPL1, RBP7, POU1F1, PEG10, NAMPT, CCNG1, TSPYL2, MYH7, ZSCAN21, ARID4A, KCTD20, BSPRY, ARL4A, CNTN3, AMACR, BRIX1, YWHAH, FARP1, PEX5L,
DEFB110, ATRX, ATG16L2, CYP27A1, TIMP2, CSTPP1, AMBP, ASH1L, KTI12, PLEKHG1, UCP2, CAPN14, ANKRD24, VEGFC, KBTBD3, RBMXL1, PRXL2C, SARS2, BRMS1L, TTC27, PARP14, NECAB1, SYTL2, GRB14, SPRY2,
USP15, AQP1, LGI4, CENATAC, LRGUK, LARS1, POTEB, XRCC3, CCT7, SORD, RGP1, DBT, FOXN3, ZNG1A, USP14, ZFYVE16, CHPF2, SGMS1, ZNF672, UNC13D, LGALSL, XPOT, RASL11A, EML2, SCYL3,
RGMA, GEMIN2, SSUH2, KRT19, GAMT, TIGD2, GABARAP, ANKRD36, MKNK2, RALGAPA2, ADH1A, TACC2, MORC2, C1orf21, TMEM256, RPS6KB1, C1GALT1, UAP1, RMDN1, ZNF227, HBEGF, CCDC12, OLFML3, PSMB8, DNAAF11,
OXCT1, OAS3, NCOR2, SLC15A3, H2AC13, MAP3K19, OLFML1, PSMB5, GPR183, CDC34, ZNF808, GRB7, PRSS42P, RAB17, CPNE2, ASCL1, PPP2R1B, MFAP1, RIOK2, CAP1, VAT1, NET1, EFS, ACTG1, ACTN1,
TMUB2, ANKEF1, PROB1, BICRAL, CDRT4, HIGD1B, NPEPL1, GORAB, SLF2, ARAF, KPRP, CCDC158, IK, MYNN, ZNF587, FMC1, ZNF57, RPS6KA4, ERGIC2, PRKAB2, FAM216B, KRT9, ECM2, WNT2B, HECW2,
KBTBD8, CPLX1, PVALB, DBNL, MAP3K15, TUBA1C, HSF2, PPP1R1B, COMMD2, ZNF235, SYNE1, VWA8, SRPK1, ARF4, PRSS23, FXR2, JKAMP, LANCL2, RNF24, RGPD6, PUSL1, COLGALT1, GNA12, H2BC7, SHISAL2B,
ABRACL, ZNF587B, NFIA, FOXP4, CMPK1, EPCAM, UFC1, ZNF25, ZFYVE21, AVPI1, DLGAP4, ZNF626, TWIST1, D3DNK7, USP48, TMX3, USP42, LGALS3BP, NAIP, CEMP1, B2M, KDELR2, MAGI2, PNPO, ABI1,
NUP205, TSHZ3, TOP1, PANX1, IL1R2, NRGN, BEND7, ZNF460, PGD, ANKRD30B, STRADB, LNX1, FCSK, GALNT5, MUSK, MPHOSPH9, TIGD6, XRCC4, FAHD1, CLPTM1L, ZNF254, SYN1, BYSL, ITGA11, LSM11,
MRPS6, APOL6, PAQR9, TIFA, VIPR1, NR1H3, DROSHA, MZB1, EMC1, POLR2I, SLC25A31, SYCN, PALS2, CAMTA2, SETD5, RAD54B, HMGXB3, ZNF778, CTNNBIP1, MECP2, TLK2, DBN1, ATG12, TMEM134, DENND4C,
AASS, BSX, CCDC43, CATSPERB, HAPSTR1, SCYL2, HAGH, RAB4BP, MYO1D, ESYT1, NOXO1, FXYD1, ST6GALNAC4, ATXN3, UBD, PRP4K, ATP5MJ, NEK6, DEXI, EMC8, H2AC18, ZNF624, ZNF804A, MYLK3, ZNF629,
SCN4B, IRF2BP1, PIGC, SMYD2, ZNF687, ALPK1, ARL5B, PAK5, PPAN-P2RY11, EIF4EBP3, NUBP2, PHAX, TEF, AUH, ARID4B, OR4X2, RGN, FNDC4, F2R, IFI44, MEST, FBXO6, TTC5, NTN3, DAAM1,
CETN3, SCFD1, NLRP1, PDIA4, SIRT5, DNALI1, PRPS2, CXXC5, MEAF6, EXO5, GNB1L, PPP2R3C, MROH9, CCNE1, COX6A1, OR56B4, C1orf54, AOC3, SLC5A2, MYO9A, CARNMT1, ZNF607, USP2, CITED4, AP3D1,
YARS1, SLC19A2, KRT15, PRMT5, UBE2F, PHF20L1, SPAG9, CEP350, TAFA4, LDHA, KLF3, SYNGR1, TUBA3D, HSPE1, SPATA9, GRXCR2, DDX19A, UBE2NL, VN1R1, DPYSL2, SAMSN1, MAPDA, ZNF648, LIMS1, HNRNPK,
SELPLG, DIP2C-AS1, NHLRC2, LRRFIP2, UBE2H, SELP, LAS1L, BDH2, EDC3, OSMR, ZBTB35, VSIG10, CPNE3, ATP6V0E2, DIRC1, M6PR, KIF7, PSMB10, SLAIN2, ARR3, FBLIM1, RNF25, PARP11, ZNF684, ABRA,
SPC25, ABCA10, CLTC, PLXNB3, KRABD4, NPR2, AMIGO2, ZNF597, DAZ2, MCM4, ENTREP2, SLC7A1, DDAH1, RAD21, GAS2L2, GPKOW, SH3BGRL2, KRCC1, FLYWCH1, EFR3A, ZNF716, SLC49A4, TGIF2, PCSK1N, NOP56,
FAM110D, DVL1, PAG1, PPP1R14B, PLCG2, OTUD3, DHH, PDE6A, GPR17, DHX36, GPATCH1, HINT1, PPIAL4G, OSBP, FAAH2, PPT2, ZNF81, SIMC1, SMC2, CYP2S1, SFTPC, PLXNA2, CA4, ST7L, FABP5,
FBXL18, LMTK1, DRAXIN, SUMF1, RABEP2, CCDC142, FBXL19, PLEKHG5, PAIP1, TPBG, DEDD, DSN1, CAPZA1, NIPA1, PNN, TSR2, BACH1, PRAMEF10, COMMD5, TRANK1, AMOTL1, CCZ1B, RPS6KA5, BOK, BRD1,
MYH7B, FOLH1, EEA1, CPNE1, FA2H, MRPL14, ARMH4, C1orf116, KCNE4, GAS7, ZNF236, PGAM1, ZNF649, HINFP, DNPH1, MS4A4A, AFF4, LRRC18, PPP4C, SOS2, KRT83, NMNAT3, PTPN4, PHF13, SOCS2,
SYT17, PIH1D2, LCE3E, GTF2H4, HS3ST6, FAM218A, UHRF2, LRRC49, RPS7, SEMA6D, ATP9A, AOPEP, LOXHD1, TOR1B, LYSMD2, ARHGEF16, SLC7A6OS, TMEM106A, AMD1, SCNM1, ZNF730, HAUS8, MAPK8, RPL22, DPH7,
SMARCC2, NR1D1, PDE7B, KYAT1, EIF3L, RYR3, ESRRB, ASAH1, LZTR1, DHX9, TEDC2, IMP4, GLO1, MAZ, RELN, ANKRD13C-DT, ELAVL1, ZNF7, GHR, THAP9, HMGA2, ZNF74, MSRA, MTRF1, PDIA5,
SOD2, SPESP1, HBQ1, REC114, PLEKHA7, PLXNB1, OGFR, PIGR, BORCS5, DNAJC4, ANKAR, CBX2, EFNB1, MDFI, PRADC1, IRGQ, OAF, KATNA1, MEN1, KIF2B, ZCCHC3, SLC25A22, CHST3, MBD5, ZNF280D,
POMGNT2, DPY19L1, LDLRAD3, SGPL1, ZNF354A, KCTD2, TOP2A, SYBU, PPP1R37, SLC9A6, LDHAL6B, DDX28, EFL1, LGALS9, STAU2, RAB3GAP2, FLG, DCAF13, TENT2, MS4A6A, VEGFB, C20orf144, RPP30, ECEL1, BMP6,
UTY, ADAM19, ERCC4, PP13439, ATP8B2, TIMM8B, CFB, MYO19, DENND4A, LRRTM2, CHD7, CLTRN, KANK4, IVNS1ABP, NRBF2, NFKB2, DNM1L, AMMECR1, BTN2A2, TRIAP1, TARS2, PSG8, RALBP1, ZNF222, ZBTB34,
VPS26A, KRAS, CFD, SLCO5A1, CD83, FAM43A, ENTPD6, CALU, NOAZFP, TGM7, ADIPOR2, COL6A2, TFPI2, P2RY12, FANCM, GPRIN1, GSTA2, REV3L, C10orf88, TIRAP, TMED9, PRPF40B, FAM153B, DUSP3, ZBTB7A,
SLC37A1, GCC1, ESPNL, DDX24, CLIC6, POLR1A, AKAP10, ADAMTS12, SIN3A, ADGRE3, MYO18A, GDAP1, C7orf25, SORCS1, ZNF354C, GAP43, ZNF501, GALC, MTM1, UGT2B10, FOCAD, CMAHP, RPUSD4, PTPN2, KIAA1755,
ATP5PB, TM4SF18, SLC9A2, LTBR, CHST2, AAGAB, LMO2, IFI27, PTTG1IP, FICD, PTCD2, ZNF676, C1QL3, WDFY1, RNF112, NOA1, FGB, OLIG2, PDLIM7, ARTN, NSDHL, LITAF, VPS54, SDCCAG8, VCP,
GOLGA4, PALM2AKAP2, SFR1, CSH1, SCN9A, HIRIP3, EMSY, KRT33A, ATP13A3, CCDC137, CHCHD3, PDIA6, KLHL23, CHUK, DMP1, KCTD21, LIF, POU3F4, HAO2, RAB1A, PRXL2B, EFNB3, MYPOP, AKAP4, HOXB8,
ATP5MF, AASDH, TAF1C, CFHR3, LRP6, C19orf18, PITPNC1, FOXL1, ALOX5AP, ITGA3, PPM1K, RGS12, CABIN1, ADAM21, STX11, ZNF664, SIGLEC7, ROBO1, VWC2, TBC1D14, ZNF691, UBE3A, DMPK, PRKN, NLRP8,
SDAD1, GATA2, VKORC1, MRGPRX4, MEX3D, CABLES1, HSD17B12, OPTN, GNPTG, ETV2, RPS6KB2, KCTD8, MCF2L, TESMIN, BAG1, TADA1, PSEN2, PYM1, LAMA1, KLK10, SNX13, ZHX3, AP5S1, ANKFY1, DCLRE1A,
SYNJ2BP, TBC1D2B, FGF8, RECQL5, MIA3, DCAF12, TTC21B, ZNF439, CPEB4, CNKSR3, CENPO, ABCC9, RIC8B, H2AC25, TACSTD2, ITGAM, TARS1, KLHL2, ID2, KDELR1, CILK1, ZNF79, ADA, MAGED1, SND1,
SCRN2, S100A8, NEURL4, TRIB2, ACOT2, GATC, SLC9C2, NMNAT1, IGFBP2, LIPJ, CCDC3, RPL19, GTF2IRD1, MAN2B1, CYB5D2, DHRS7C, VPS33B, RIMKLB, SPATA16, FUT1, MTERF3, CLPX, SLC6A17, NME7, NUDT14,
AADAT, CHTOP, ACE, SNX22, CBX5, NCAPH2, CDC23, MRPS14, ENOX1, STK26, ZNF266, LLPH, IGFN1, PICALM, UEVLD, SEC16A, PTPRF, PHOSPHO2, DENR, TTC3, WIZ, RWDD4, HNRNPU, KRT80, SRP54,
TMEM38A, CLDN20, LBR, CHRM1, VHL, KRT86, TPD52, TMEM201, FHL1, KRT6A, PRPSAP2, CCPG1, ERP29, SLC25A5, NIPAL1, MT-ATP6, RAP1A, FLVCR1, STARD3, KIAA0930, REEP6, SMCR8, ZBTB41, DCAF15, EDARADD,
PARVA, CCNI, MYO1C, LRP11, LZTS2, MT1M, FMO4, N4BP1, AAAS, SNRPA, RARS2, HS3ST4, SYTL4, CNIH1, KIF4A, RAX, DPH1, C4B, RASSF5, PTPRT, UBAP2L, SLC9B2, BHLHE40, CAPN7, CCDC154,
NCAPD3, ACSF2, ANG, RNF20, SFXN2, ZNF536, RAD23B, ZSWIM1, CFAP36, MTRES1, NGF, NRARP, UBXN6, EDEM1, PIK3CG, SEC22C, SDHAF2, PDK4, CANT1, TRIP11, ICAM1, MARCHF7, PGM2L1, RFX5, MFNG,
TMF1, ANK3, MSL2, SYNPO, PICK1, ARRB2, TFEB, SHROOM4, ST3GAL1, ARG2, PTGR2, RPS19BP1, ETV7, CAMLG, SPTB, TG, ST6GAL1, ARHGEF2, IDI1, TET2, OPA1, ACSS2, BICDL2, ANGPT2, ADIRF,
SSX4, PAX3, LYPD2, KMT5A, ZFAND6, RPL27A, PCDH17, CCDC134, EIF3I, MTF1, PRELID2, C1orf74, TASP1, FOXD4L1, DENND2A, NDRG2, ERCC3, LILRA4, BBS5, B3GNT8, RBM24, SHE, FCER1G, RBM20, RAPGEF2,
NPC1, CYP2R1, SPIN4, COL5A3, GOLM2, PLBD1, LONP1, TNFAIP6, NEB, KLHL8, KLHL11, LRP2BP, ACTR1A, SECTM1, WDR53, ADGRA3, NKX2-8, NPIPA1, COQ9, MBNL3, PSEN1, MGAT5, STAT6, MDGA1, BORCS7,
CDKL1, LMBR1, BTRC, ZSWIM8, CEP44, CBFA2T2, KATNIP, MGME1, CEP164, DDX47, GIMAP6, LTBP4, RPL39L, HNRNPA1, ITGAL, VMA12, CAVIN2, STMN2, CDIPT, DPM1, CHN1, GINS4, RPUSD3, PUF60, GNAI1,
BRME1, MALSU1, MRPS24, SESN2, PPIL1, CKMT1A, PARP12, ACTL6B, ZDHHC14, FADD, IZUMO4, SLC43A2, ZNF790, MYBPC2, TEK, GPR3, ZNF136, PRKCI, FMO3, ITGA4, PRKCE, AIRIM, UQCC3, ZNF98, ZDHHC21,
CDCA3, CAGE1, YBX2, TTC31, TNXB, GUK1, SARAF, RPAIN, RBL2, IFT81, USP5, WDR91, METTL6, HOXA6, PSG3, MRE11, CDADC1, PTPRU, USP35, POLR1B, MFGE8, ATOSA, CHAMP1, OBSCN, CNKSR2,
HACD3, DYNLRB1, DBR1, TBX4, INTS1, MRPL13, POLR1E, FGF18, MALT1, ZNF791, TRIM44, LRRC23, NDUFA6, WDR74, EFNA1, ZNF107, DPP9, HNRNPLL, ZNF287, NUPR1, POP5, PDHA1, PHTF1, BOLA2, PSMB2,
TRIM33, ZC3H7B, ENOPH1, PRH2, MICAL3, MCF2, RER1, ELP3, S100A14, SPIN3, HGS, CDK17, CDK5RAP3, BTBD6, CCT8, RNF130, DYSF, LEPR, B4GALT6, NUCB1, IPO11, TCF4, CAB39L, EYA2, PHF12,
HOOK2, NTN1, REG3G, TAF13, CHRD, NIPSNAP1, FAXDC2, PKIG, PITHD1, TRAF7, CLDN19, MMS19, PIK3C2B, AAMDC, SLC35F1, PGBD2, MIEF2, HK1, RHOU, CARS2, KRI1, IKBKG, ZNF431, ZNF174, UBXN2B,
TDRP, PAXBP1, GK2, CORO1B, SMCHD1, SMAD7, NACC1, BRD8, SCN7A, KHDC4, HMGN4, SLC18B1, PQBP1, UBC, SRBD1, ARMCX4, MAP3K12, CAMK2D, GET1, KCTD18, STK32B, RHOT2, IL33, BCORL1, KLHDC10,
ZNF479, DAAM2, STIMATE-MUSTN1, SLC4A3, GPX2, CYB561D1, NUDT11, ACP3, AVL9, FARSB, TMEM107, RUNDC1, LHFPL6, BOD1, CAMKK2, PABPC1L, SRSF9, PI4K2B, ZNF652, BLOC1S1, ACAA1, NUTF2, GLIPR1L1, CCDC120, LRRC14B,
CWC22, PLOD3, NME6, CTIF, MED20, CAVIN4, DYNC2H1, YWHAB, CTDNEP1, SLC34A2, RIF1, SBDS, DNAJC28, TMEM129, ZNF558, GHITM, CRB2, CETN1, FAM120A, GRB2, FAM53B, MARCHF3, ZNRF1, TRIM27, C11orf58,
DIAPH3, DNPEP, SULT1A3, ZNF17, NAALAD2, TTC7A, ZYX, SLC6A11, PPFIA4, HIBADH, HDGF, EME2, CARNS1, CXCL17, AFF1, EHD4, COL9A3, BUB3, EIF2B4, S1PR3, MANSC1, RAB33B, RAB3IL1, GRIK1, DGAT1,
HOXC4, DOCK11, ZNF688, DMTF1, ING1, CES1, PPM1A, CSTF3, PCF11, COX7B, CES2, SPON2, GRIA1, RARG, BNIP1, RAB27B, ZMYND8, ZNF418, ASPSCR1, DNASE1L1, RREB1, TBC1D20, MAPRE2, KDM3A, ITFG2,
FAM171A1, VPS53, PARL, TOM1, MELK, CAPS, SNX18, CHST14, FABP2, CLMP, ZMYM6, ERP44, KRT10, MPV17L, ALG12, ZNF653, KCTD12, ZNF839, SEMA4B, LDHD, C1orf87, POMK, DISP1, SMC3, ROR1,
TMEM69, NHLH1, CEND1, PIGO, TFF3, FKBP5, SPANXC, IST1, PANK2, ARHGAP44, SERF1B, CFAP58, WWP2, NDUFA11, ODF2L, CRYZ, EBF1, TTL, LSM10, MT-ND4, SACK1A, CNOT6, PDLIM1, ZNF703, C6orf47,
KLC3, KRTAP15-1, MID1, PSMB9, CTSW, LIPI, BANP, PPP1R11, PGLYRP2, AMMECR1L, EFNA5, CD151, ST3GAL4, CYP2W1, BMPR1A, ARHGEF10L, ARL11, SERPINI2, TNIK, RTN2, ANKS1B, ZC4H2, TOX3, LPIN2, NUP37,
CDK12, ATN1, SPIN1, SYNGR2, TAGAP, GEMIN8, TPGS1, TRPA1, ZBTB7C, NUDT2, MMRN2, NCAPD2, ZNF133, RPS25, CNOT12, ZNF556, MEIS2, DPP6, DNAJC1, BLOC1S4, RNF38, VMP1, FGFRL1, PACRG, GTF3A,
TBC1D15, PSMC5, HACD2, ZBED8L, M1AP, ZFP2, SLC22A14, GMPPA, GLS2, TMEM150A, MATCAP2, KNTC1, TMCC3, ANAPC2, CLEC4D, TENM3, MAMDC2, SHTN1, CYP1A2, RIPK4, ZNF365, RET, B3GNT4, ZNF510, CASP10,
PPIH, MTCL2, EPN3, SUSD4, HCFC2, UBA6, LYRM1, POU6F2, ALG5, CCDC107, MRRF, DYRK1A, C19orf53, ARNT2, MSRB1, HMOX1, FRMPD1, ZNF655, NCKAP1, AXIN1, EXOC6B, PGP, FEM1A, SPART, PDZD2,
BCL7C, TUFT1, EOMES, RAB12, RBKS, RGS4, RPLP2, FAT2, PARP3, TMEM39A, MXD4, SPATA6, LRATD1, NELFE, TNNT3, ZNF146, MID1IP1, INTS8, MSANTD3, CHD5, ABRAXAS1, LIMA1, EEF1E1, EXOSC5, ADCY1,
STARD8, ARHGAP11A, ARGLU1, HDAC5, RASAL3, UMPS, ANAPC4, TUBA4A, UBR2, MYO3B, SH3PXD2A, HOGA1, KIF18B, KLF16, KLHDC4, HPGD, EAPP, EPM2A, RHBDL2, FAM110B, RBM12, NUSAP1, DEFB114, ERLIN1, SPNS2,
ABCB10, H2AJ, SNCAIP, AFG2B, TIMM21, MAD2L2, ZNF605, RC3H2, NBPF3, PLCE1, INIP, UNC79, PREP, CRISPLD2, DHAS1, ZNF22, SLC15A4, RAB9B, OXCT2, TXNRD2, PLEKHA4, ACKR1, JARID2, SLX9, STOML3,
ZNF724, ERC1, DLEU1, PPCDC, MPZL3, PRDM4, TASOR2, RRP1B, SLFN11, ZNF841, SEL1L3, NDC1, SETDB1, HELQ, CD47, PCNA, FLII, DDOST, CADPS, ZFYVE19, TRPM4, STX16, NAP1L1, ZFPM1, MX1,
ZZZ3, STX17, RTBDN, PPL, FKBP1B, RBM4B, PDE12, ALB, MAMDC4, FST, DNAJA1, PAQR4, CACTIN, MAFF, CENPV, SLC11A2, NARS1, SH3GLB1, PBLD, LOC389199, HS6ST2, ZFP36, RPSA, ZNF37A, CNGA2,
ITLN2, POLR3F, KRT16, DTX3, SESN1, PPM1N, PCDH8, NOL11, FAM177A1, MSMO1, ZNF614, COP1, KIF2C, GLRX2, AP1S3, GOLT1B, LPIN3, TRDN, DCUN1D5, MANBA, IDE, RRBP1, PHYKPL, KHDRBS1, SCARF1,
ECHDC2, ACKR2, KRT222, OGN, FGFBP2, C18ORF21, HTR4, METTL2B, IFT25, HBD, EPB41L1, MPHOSPH10, DDX19B, HMBOX1, FIGN, NIT2, BCKDK, RIPPLY3, PKD2L2, MBP, TSPAN14, C5, ABR, PDCL2, MRPL47,
NBEA, UBE2D1, CEP76, SULT1A1, WNK4, AP5Z1, IER3, TNFRSF12A, INPP5J, IMPDH1, BRD10, NSRP1, TERF2IP, AMPD3, MID2, SAP30, IMPG2, KRTDAP, CYB561D2, HORMAD1, FASTK, CLIP4, SIRAL2, SPATA2, LY75-CD302,
IGSF11, SLC12A5, FBXO48, DDX31, BAIAP2L1, EIF2S3B, H3C15, A6NFM0, CSNK1D, SPRYD3, CISD1, CFAP20, ZNF845, FGFR1OP2, KDM7A, BECN1, FBXW4, NF2, SNX8, ARHGEF10, GDNF, PCMTD1, PRR14, PJA1, PNMA3,
REEP3, VAC14, HMGB2, ARHGAP31, ABCA9, TRPV6, SAA1, MAP3K1, LMO4, GUCY1B1, RITA1, AKAP11, CSPP1, PCDH18, EIF4ENIF1, BTG3, ZC3H12C, MAP1LC3A, C22orf39, HMGN2, PET100, IP6K2, PARP6, TSG101, CDH3,
TOR4A, ARV1, HINT3, RPS15A, RAB21, XCL1, ANAPC11, FAP, PPWD1, MARCHF9, TAGLN2, ABCC8, PBX2, DGKZ, LCOR, MMP24, ZNF45, ENPP2, RPL31, PAK6, CRYGD, RHOQ, DAPK3, TEX261, STAT5B,
C1R, PPP1R15B, EWSR1, UBR7, TRAM1, ZNF485, MADD, MYRF, SLC12A7, GNL1, GARIN1A, DNAJC7, SETX, CLPP, GPN2, PACRGL, DSC2, GATB, PLVAP, GOT1, KRT14, MAP3K7, SPOUT1, ACOX1, ABCA2,
SAYSD1, ANGPTL6, VASN, DNAJC27, STPG4, USF1, ALDH9A1, C1orf50, ZC3H14, PPIAL4C, CYP1B1, GUCY1A1, CYSLTR2, ST8SIA6, KRTAP13-2, SURF4, ASXL2, C3orf70, C12orf57, PPP3R1, MRPL55, TCEAL7, CHMP2A, NUDT16L1, PCLO,
NAPB, ANKRD26, AKR1B10, CD69, ATP2C2, RNF135, NREP, KRT18, H3C12, PCCB, FYCO1, THYN1, UNC13A, ZNF404, DNMBP, KCTD1, TCHH, ACAD9, TUBAL3, KCNMA1, EXTL1, TXN, ANKRD20A1, PDZRN3, OBI1,
TNFAIP2, CHGB, PDCD11, SEC24C, EGR1, TCEAL1, ATF7IP2, ZNF426, SLC2A11, EEF1AKMT2, SH2B2, SLC25A28, CHORDC1, CAVIN3, DIPK1B, NUP54, ZNF223, BAG2, SZRD1, SPTBN1, ZNF91, THOC5, VPS35, RSF1, ADPRH,
NPHP3, MARF1, BRF2, ZNF675, FAH, MFSD11, CCDC110, ATP6V0B, MYBPC1, HMMR, NFATC1, STK33, ALDH3A2, CD58, FERMT3, PNMA2, THBS4, ANKS6, HFE, CST7, LGALS12, PYGO2, AMER3, UBLCP1, FURIN,
KAT6B, PSPH, MAD2L1, SLC25A18, RASAL2, RAVER2, NAPA, TMOD1, ABITRAM, VPS72, CSH2, GATD3, C1RL, ITPK1, SYNPO2L, NADK2, NLRP10, DUSP19, ZNF570, ALKBH7, INPP5E, ATP8A1, ZNF568, ELMO1, MACROH2A2,
DPPA5, EIF2S1, EIF2B3, ME2, TMEM182, SLC36A4, MED30, CHD3, SPEF1, NCOR1, ORM1, CDKAL1, FNTA, WTIP, SATB2, PCDHB5, UBXN4, MAMSTR, TMEM128, CACNA1F, CZIB, ADH1B, CNOT8, KCNJ8, D2HGDH,
SERINC3, LILRA5, DGKG, PI16, TMEM237, MTR, ZFP90, HADH, SENP8, MUS81, RFXANK, RRAS, PWP2, TANK, COA4, DPY19L2, REG4, ANKZF1, CXCR4, SFT2D1, PSD4, RIPOR3, NIPSNAP3B, MED18, IGFBP4,
ATG13, ITIH3, MYH6, ARFGAP1, ZNF275, GPM6B, RPL17-C18orf32, SEPTIN7, SP2, ABCA6, SPHKAP, ME3, TBC1D32, SAE1, PON2, PDCD7, CCNI2, COPS2, PCGF3, GADD45B, TMSB4Y, GAS2L1, CYP11B2, THSD4, TRAM2,
GFPT2, SKIDA1, TM2D2, LAMB3, STOX1, COX19, CMA1, TOGARAM2, BANF1, TEFM, KRTAP4-7, BDNF, SCGB3A2, MOAP1, SMIM11, IRF1, RBM45, RIPK1, TOX, SOWAHC, SPICE1, AMT, RPS6KA6, KIF3B, APOOL,
CYB5R5, GFM1, MYO5B, CRELD1, RIMS2, ZNF519, EPHB2, TRAPPC5, BCAT1, TOMM20, AKAP7, F13A1, NAT9, RABEPK, CSTA, LMNTD1, SNCB, ATXN2L, LSM2, BMF, MCEE, NUP35, TLCD2, UTP4, BAZ1B,
ERI2, SPATA7, ADAT1, STK25, DGAT2, GSTM3, SYT4, ITLN1, ZNF717, PGAP6, FABP1, RSL1D1, KLF1, DACH1, CCDC198, H3C1, TMX4, NOB1, TMEM170B, ING4, DOCK8, HYAL2, PCBD2, TMEM167B, APOC1,
DMAC2L, PKD1, DLK2, KCNK15, SCO1, PNPLA4, DNAJC5, EGFL8, UBE2V1, HSCB, CCDC74A, TPPP, MRPL49, PCGF6, SPSB3, NUDT5, UNKL, DRAM2, SPRR1B, TRAP1, XAB2, TRAPPC2L, C18orf63, SRFBP1, IL15RA,
PCP4, ZNF358, CCNA2, NOP58, SKIC2, DRAP1, PRKD2, BLMH, MYADML2, AARS1, RIMBP2, SNRPD3, FNIP1, TMEM192, THSD7A, ZDHHC4, ZNF516, TWNK, ABCB11, ZNF623, NDUFB4, OPN3, PRPF3, TEAD4, MED8,
EPYC, TGFBR1, ITGB1BP2, STK16, ZNF789, GPR107, NEDD1, NRP2, CNTNAP4, BMP5, RPLP0, MEF2D, PHLDB2, KRT31, FEZ2, SPNS3, C3orf62, CYP2D6, MTMR4, RPLP1, TMEM209, SP1, MON2, NKRF, SRA1,
CCDC8, HHLA2, THNSL2, USP9X, PRDX1, IRAG1, ARHGAP28, KLHL36, TRPC3, DUSP23, CD164, APOBEC3D, FAM13A, RPS27L, IGFBP3, IL7R, MT-CO2, UBE2R2, TICAM2, HBG2, USO1, TEDC1, CD81, COPB2, MBD6,
RPL41, CCR5, COX18, FAM180B, AGXT2, RASSF4, CCDC126, LILRB4, ANKRD7, GBX2, IGSF3, PPRC1, E9PAM4, CHI3L1, PSMC4, HDIP1, PPARA, SHD, PFDN2, XIRP2, SHISA4, ACTG2, H2BC4, KITLG, COL22A1,
AKAP6, LAMC1, RCSD1, RBMX, UBE2A, ITGA5, SLC39A1, COMMD6, STX2, CTHRC1, TRPC4AP, MKLN1, DYNLRB2, TMEM176A, GFAP, ERLEC1, ACMSD, RNF144A, EMCN, H3C13, ACVRL1, SOX17, THY1, SNX29P2, BCAM,
ARL4C, ARL6IP4, TNNC1, SH3BGRL, COL23A1, LSM3, C17orf75, RPL35A, TAOK2, PLIN4, CMTM7, ATP9B, EYA1, B3GALT6, DCTN4, LRSAM1, UCN, TRMT9B, CTCF, ARPIN, NAGK, TECR, ZSCAN32, PLPP7, RAB15,
LTK, SERPINB2, DUT, LRRN4CL, GFRA1, ATAD2, DIS3L, ZEB2, FCHSD1, LHFPL2, TMEM160, NDUFAB1, VIL1, C2CD2L, ELK1, FBXO34, MTREX, ABHD1, CDSN, PDSS1, ARHGDIB, KRT7, MLKL, MIGA1, RAB3B,
LIG3, CIBAR1, MRPS30, ZDHHC20, XPO5, MIS12, KIAA1191, FUCA1, OAT, CDC42SE2, RNF208, FIBIN, PXDC1, NELFA, PRKRIP1, MAML1, CYP26B1, RAP1GAP2, RNF145, ESRP2, GMIP, SVBP, ANKRD16, GYG1, TMT1A,
CEP63, PHRF1, VAMP3, OXR1, CYLD, CDK2AP1, KCNC1, ZNF443, SIPA1L1, LRP1, NAALADL2, ARB2A, PSMA1, SLC25A24, TARBP1, SDC3, OPCML, RAB2B, ZNF384, CARD16, ERCC2, ANAPC10, TXLNB, ALYREF, IDH3B,
NPNT, H0Y5Z1, EED, F8A3, TBC1D16, ATP4A, PPFIBP1, FAR1, COMMD3, MIA2, USP30, ADGRG1, SMAD6, DCLK3, C2CD4B, DEDD2, RGPD3, GDPD2, GJA3, PIGM, ALG8, SEC13, MAP2K5, MT-CYB, GIMAP5,
BAD, CLDN14, MTRR, AVEN, OPHN1, CAPRIN1, B4GALT4, Q9H3C3, OR8J3, ATF7IP, FKBP11, KNOP1, PRDM2, ZMYM2, DHRS3, LINS1, NAAA, MMP16, TMEM60, CDKL2, RRAGA, TMPRSS13, MTHFD1L, KLHDC1, HSD17B7,
POFUT4, UBE3D, MT-CO3, LRIF1, CCAR2, GOLGA6L2, GUSB, WIPF3, PTPRS, FBN3, GRM4, STEAP3, FOXQ1, FAM3B, JPT1, ALDH7A1, CD55, CUEDC2, KIAA0232, GTF2H1, SWT1, LPIN1, NRN1, DUSP22, F5,
TMCO4, ALDH8A1, RGL3, PDE8A, UFSP2, GRIPAP1, CNTNAP1, BAP1, ZBTB26, KAT6A, SAP30L, PDE4A, NDUFA10, STK17A, ZNF618, LMNB1, CASK, RPL18, R3HDM2, UFM1, PFDN4, NTHL1, TAL1, HAUS2, TMEM252,
SMARCD3, TMCC1, CCDC91, GNAZ, KLC4, BAZ2B, ACBD3, GDI1, COPS3, CLCN5, MAP4K5, LRRC28, CCDC62, PLGRKT, KLHDC8B, ZFPM2, FKBP14, ANO5, PLPP6, MTOR, H3C10, PIK3CB, CC2D1A, SLC43A1, ATRN,
TMEM121B, PTMS, SLC16A4, PRR12, GLUD2, SCGB2B2, TRIM2, NKX2-5, PABPC3, PROCR, PRUNE2, ABCA5, CACNA2D3, ABCA12, ADGRD1, MAP3K8, PLEKHO1, KRT38, CDK2, SLC43A3, ZNF575, PIGF, RRAGB, LTO1, FRMPD2,
WWC2, RBBP5, RERG, ACBD4, MRM3, LRRC47, TIGD7, PRKAR1A, TMSB4XP4, DYNC1H1, CSTF2T, ANKRD27, PPP1R13B, ROBO4, EOGT, ATP11A, DCPS, ARID1B, MRS2, EIF3A, COIL, BRCA1, FDPS, PRDM11, YES1,
SLC37A3, SURF1, TFRC, FAM3D, KDM4A, ZNF772, CYP2C9, PRDM15, AP1S1, ZSCAN16, ARF6, KLHL24, SDE2, IKZF4, DNAH17, ELOF1, ENTPD5, INTS12, TATDN2, PPP1R1A, CHST7, RBBP9, ATP6V1G1, CERT1, PLEKHG3,
ATP5MC3, CDC42EP1, PKNOX2, COX6A1P2, USPL1, NCAN, CLIC5, LRRC8A, CNR1, FADS2, GANC, SKAP2, GGT6, RAB40B, RERE, TRIM73, ATXN7L3, ZNF496, DAGLB, BEST1, SUGP2, UBE2Q1, CYP39A1, PLAGL1, ARID5A,
SWAP70, UBAC1, FUT2, CEP20, PNPT1, WASF2, ZNF362, LRRN3, ITPR1, H2BC26, RORA, ZNF354B, PRIMPOL, PRMT9, C2CD5, MAST2, PRELID3B, ST6GAL2, ZFAND2B, SIGLEC5, SYT13, RARS1, OCIAD1, DDX53, ZBTB2,
BCL11A, PSMA2, CPOX, CIAO3, TCF7L1, CIAO1, EEF2K, PDRG1, SPATA18, ADD1, HS3ST2, TRMT61B, ZNF600, TBC1D8B, AGXT, ADO, HEY2, CD302, LRP5, ANKRD52, ZNF480, CCL7, CMC4, MMP9, MT1H,
SPTAN1, MRO, INSIG2, ZNF571, FCGR3A, PKP3, TRIM39, ECHDC3, ATF6B, HSPD1, RNF216, TPT1, SEC61B, RPS28, ABCC4, BLTP1, DCAF10, C6orf62, BATF3, MAPKAP1, GUCY1A2, SIRT7, PSMD3, LIG4, PRX,
ARPC5L, ATP13A4, COG8, CHP1, TRMT6, ADGRL4, CASP8, CEP295, DYNC1LI2, TCP10L3, CYP2A7, MPZL1, CHST11, CRBN, POPDC1, CYB5R1, DCTN1, ZDHHC5, MKRN3, CEP290, NQO1, SLC26A10P, IL13RA1, PDIA3, SLC25A10,
TGFB1I1, LARP4B, ZNF682, EFHD1, BAHD1, MYT1L, MARCHF6, NHERF2, COL9A1, ZNF143, NFKBIZ, BLTP3A, WBP2, PEX13, CCDC34, TRAPPC6A, ZNF449, LYRM9, MSH6, DNAJC12, MED31, GPX7, PIANP, KIAA0753, CALCRL,
FAU, ZKSCAN4, PPBP, FZD4, CD96, PTPN1, ZNF343, CLK2, ZNF513, MIGA2, CRTC1, TCAF1, ZIC1, CYCS, COL2A1, KDM6B, SH2D3C, CYBB, DOK3, LURAP1L, SURF6, HDAC3, YTHDC1, FCAR, CT45A6,
SIPA1, UBP1, GUF1, ABCF2, HAAO, PKD2, TMEM230, UBA2, NAA11, GABARAPL3, CARD10, ATP2A2, PHC3, ZC3H4, CCDC90B, DIMT1, VRK2, EIF2B1, GPATCH11, FARSA, PCDHB16, CCP110, LACTB2, ZNF391, PCDH7,
FMN1, NATD1, PNPLA6, TIE1, KIF9, FEM1B, PLPP1, CABP1, PDPR, AGTRAP, MSL1, CTF1, TMBIM6, NUAK1, MSTO1, ITPR3, SLC27A4, TXNDC15, TMEM223, SLC10A1, ENG, AHCYL1, SPTBN4, CCDC102A, CARM1,
ASB6, PTRH2, PBX1, TNPO1, HIVEP2, IL36RN, CCDC73, DTL, EPHA8, SEMA3F, SMARCE1, CEBPB, LIMK2, YPEL2, ACSS3, PAMR1, GLDN, SLC25A43, FCGRT, TMEM168, FAM193B, FAM13C, PLK4, SPATA31F1, DNAJB8,
QRICH1, FAM222B, RSAD2, ZNF26, SCIMP, HRH3, IL18R1, QPRT, SLC33A1, GPR4, NRDC, RHOBTB3, QSOX1, SLC39A10, NFRKB, FGGY, PSMG1, ZNF574, DUSP16, RBM19, NDUFB1, TSPAN12, NIPAL2, RNF40, ST3GAL3,
SLC50A1, PLAAT4, CLEC2B, CDK5RAP1, SLC4A1AP, WDR5, AEBP2, RXRG, DNTTIP2, CFAP97, GRK3, SLC15A2, EEF1B2, CCDC148, TRIM28, TIMM22, SPG7, RNF141, MOBP, MRFAP1L1, DPM2, DVL3, SMN1, SERINC1, URB2,
SEMA3C, MTIF2, CLCN2, ZNF121, QTMAN, SPG21, AIM2, CCNJ, LRFN5, CNTNAP2, TAF1A, LRRC3C, CMYA5, ALKBH2, EFCAB7, KRT35, XRCC1, DLL1, TACO1, SEL1L, CD82, DOLK, DNAJB11, ABHD14B, IRX3,
MORF4L2, ECT2L, MRPS9, GYPA, MORN2, LIAT1, TINF2, ZNF774, PROC, HELB, FITM1, CTPS2, RGS3, NHSL2, RAB29, JUP, KANK2, MYO5A, LUC7L2, DDX27, EDN3, GTPBP6, DCDC2, BRINP3, HLA-DRB1,
DPT, TSSK3, KRT82, CLDN1, GCLM, PDP1, MED23, SLC19A3, TNNI3, HDAC1, SPANXN5, TOB2, TUBG2, CALR, MTCL3, CFAP44, OR4A15, RTN1, IFI6, VCF1, KIFC2, MDM4, GGT7, TSPOAP1, SDF2
